microRNA set: positive regulation of cell migration by vascular endothelial growth factor signaling pathway (GO:0038089)
Species: Mus musculus
Database: miEAA, GO Annotations indirect mature

microRNAs (35):
- mmu-miR-223-3p
- mmu-miR-126a-3p
- mmu-miR-20b-5p
- mmu-miR-93-5p
- mmu-miR-106a-5p
- mmu-miR-883a-3p
- mmu-miR-146a-5p
- mmu-miR-16-5p
- mmu-miR-34b-5p
- mmu-miR-1933-3p
- mmu-miR-3473d
- mmu-miR-17-3p
- mmu-miR-329-3p
- mmu-miR-539-3p
- mmu-miR-9-5p
- mmu-miR-692
- mmu-miR-17-5p
- mmu-miR-362-3p
- mmu-miR-381-3p
- mmu-miR-384-3p
- mmu-miR-344f-3p
- mmu-miR-149-5p
- mmu-miR-340-5p
- mmu-miR-466i-3p
- mmu-miR-541-5p
- mmu-miR-1251-5p
- mmu-miR-15a-5p
- mmu-miR-883b-3p
- mmu-miR-466f-3p
- mmu-miR-674-5p
- mmu-miR-499-5p
- mmu-miR-871-5p
- mmu-miR-20a-5p
- mmu-miR-150-5p
- mmu-miR-29b-3p
